posterior midgut primordium (part 3 of 4)
Drosophila melanogaster, Alliance of Genome Resources curated wild-type expression

The primordium that will develop into the posterior midgut of both larva and adult. This forms from the endodermal component of the amnioproctodeal invagination when it undergoes an epithelial-to-mesenchymal transition during stage 10 and so becomes distinct from the hindgut primordium with which it was previously contiguous. This primordium forms two lobes that extend laterally on either side of the yolk. During early stage 11, the interstitial cell precursors delaminate from the tip of the primordium. During stage 11/12 the precursors of the adult posterior midgut become distinct and the remaining primordium undergoes a mesenchymal to epithelial transition after which (during stage 12) fusion of anterior and posterior midgut primordia begins, forming the fused midgut primordium.

Identifier: FBbt:10005329
Parent terms: is a embryonic/larval midgut primordium; is a posterior endoderm derivative; part of late extended germ band embryo

Genes expressed here, continued:
- Hr3: (embryonic stage 11, RNA in situ); (embryonic stage 12, RNA in situ)
- Hr78: (embryonic stage 11, RNA in situ); (embryonic stage 12, RNA in situ)
- Hsc70-5: (embryonic stage 11, RNA in situ); (embryonic stage 12, RNA in situ)
- Hsdl2 (Hydroxysteroid dehydrogenase like 2): (embryonic stage 12, RNA in situ); (embryonic stage 11, RNA in situ)
- Hsf: (embryonic stage 11, RNA in situ); (embryonic stage 12, RNA in situ)
- Hsp26: (embryonic stage 11, RNA in situ); (embryonic stage 12, RNA in situ)
- Hsp60A: (embryonic stage 12, RNA in situ); (embryonic stage 11, RNA in situ)
- Hsp83: (embryonic stage 11, RNA in situ); (embryonic stage 12, RNA in situ)
- Ibf2: (embryonic stage 11, RNA in situ); (embryonic stage 12, RNA in situ)
- Idgf6 (Imaginal disc growth factor 6): (embryonic stage 11, RNA in situ); (embryonic stage 12, RNA in situ)
- Idh3a (Isocitrate dehydrogenase 3a): (embryonic stage 11, RNA in situ); (embryonic stage 12, RNA in situ)
- Idh3b: (embryonic stage 12, RNA in situ); (embryonic stage 11, RNA in situ)
- ifc: (embryonic stage 12, RNA in situ); (embryonic stage 11, RNA in situ)
- IleRS: (embryonic stage 11, RNA in situ); (embryonic stage 12, RNA in situ)
- Ilk: (embryonic stage 11, RNA in situ) PMID:11238456
- ImpE2: (embryonic stage 12, RNA in situ); (embryonic stage 11, RNA in situ)
- indra: (embryonic stage 11, RNA in situ); (embryonic stage 12, RNA in situ)
- Indy: (embryonic stage 11, RNA in situ); (embryonic stage 12, RNA in situ)
- ine: (embryonic stage 12, RNA in situ); (embryonic stage 11, RNA in situ)
- InR: (embryonic stage, immunohistochemistry) PMID:7628438
- insc (inscuteable): (embryonic stage 10, in situ reporter) PMID:8626022; (embryonic stage 12, in situ reporter) PMID:8626022; 9 more
- IntS4: (embryonic stage 12, RNA in situ); (embryonic stage 11, RNA in situ)
- Inx3: (embryonic stage 12, RNA in situ); (embryonic stage 11, RNA in situ)
- Ip259: (embryonic stage 12, RNA in situ); (embryonic stage 11, RNA in situ)
- IP3K2: (embryonic stage 11, RNA in situ); (embryonic stage 12, RNA in situ)
- Ip6k: (embryonic stage 11, RNA in situ); (embryonic stage 12, RNA in situ)
- Ipo9: (embryonic stage 11, RNA in situ); (embryonic stage 12, RNA in situ)
- Irp-1A: (embryonic stage 12, RNA in situ); (embryonic stage 11, RNA in situ)
- IscU: (embryonic stage 11, RNA in situ); (embryonic stage 12, RNA in situ)
- Iswi: (embryonic stage 12, RNA in situ); (embryonic stage 11, RNA in situ)
- janA: (embryonic stage 11, RNA in situ); (embryonic stage 12, RNA in situ)
- kat80: (embryonic stage 11, RNA in situ); (embryonic stage 12, RNA in situ)
- Kaz: (embryonic stage 11, RNA in situ); (embryonic stage 12, RNA in situ)
- Kaz-m1: (embryonic stage 12, RNA in situ); (embryonic stage 11, RNA in situ)
- Kaz1-ORFB: (embryonic stage 11, RNA in situ); (embryonic stage 12, RNA in situ)
- kcc: (embryonic stage 13, RNA in situ) PMID:19828839; (embryonic stage 12, RNA in situ) PMID:19828839
- KdelR: (embryonic stage 11, RNA in situ); (embryonic stage 12, RNA in situ)
- kdn: (embryonic stage 12, RNA in situ); (embryonic stage 11, RNA in situ)
- Kdsr: (embryonic stage 12, RNA in situ); (embryonic stage 11, RNA in situ)
- Keap1: (embryonic stage 12, RNA in situ); (embryonic stage 11, RNA in situ)
- kermit: (embryonic stage 11, RNA in situ); (embryonic stage 12, RNA in situ)
- Klc: (embryonic stage 12, RNA in situ); (embryonic stage 11, RNA in situ)
- klu: (embryonic stage 11, RNA in situ); (embryonic stage 12, RNA in situ)
- koi: (embryonic stage 11, RNA in situ); (embryonic stage 12, RNA in situ)
- Kr-h1: (embryonic stage 11, RNA in situ); (embryonic stage 12, RNA in situ)
- kraken: (embryonic stage 12, RNA in situ) PMID:9831651; (embryonic stage 11, RNA in situ) PMID:9831651
- kri: (embryonic stage 11, RNA in situ); (embryonic stage 12, RNA in situ)
- KrT95D (Krueppel target at 95D): (embryonic stage 12, RNA in situ); (embryonic stage 11, RNA in situ)
- Kyat: (embryonic stage 12, RNA in situ); (embryonic stage 11, RNA in situ)
- l(1)G0004: (embryonic stage 11, RNA in situ); (embryonic stage 12, RNA in situ)
- l(1)G0320: (embryonic stage 11, RNA in situ); (embryonic stage 12, RNA in situ)
- l(1)sc: (embryonic stage 11, RNA in situ); (embryonic stage 12, RNA in situ)
- l(2)05287: (embryonic stage 11, RNA in situ); (embryonic stage 12, RNA in situ)
- l(2)09851: (embryonic stage 11, RNA in situ); (embryonic stage 12, RNA in situ)
- l(2)34Fd: (embryonic stage 12, RNA in situ); (embryonic stage 11, RNA in situ)
- l(2)37Bb: (embryonic stage 11, RNA in situ); (embryonic stage 12, RNA in situ)
- l(2)k01209: (embryonic stage 12, RNA in situ); (embryonic stage 11, RNA in situ)
- l(2)k09913 (lethal (2) k09913): (embryonic stage 12, RNA in situ); (embryonic stage 11, RNA in situ)
- l(2)SH0834: (embryonic stage 11, RNA in situ); (embryonic stage 12, RNA in situ)
- l(3)04053: (embryonic stage 11, RNA in situ); (embryonic stage 12, RNA in situ)
- l(3)07882: (embryonic stage 11, RNA in situ); (embryonic stage 12, RNA in situ)
- l(3)neo38: (embryonic stage 11, RNA in situ); (embryonic stage 12, RNA in situ)
- La: (embryonic stage 11, RNA in situ); (embryonic stage 12, RNA in situ)
- lab: (embryonic stage 11, RNA in situ); (embryonic stage 10, immunohistochemistry) PMID:2566560; 5 more
- LanA (Laminin A): (embryonic stage 12, RNA in situ); (embryonic stage 11, RNA in situ)
- Lapsyn: (embryonic stage 14, RNA in situ) PMID:21422168; (late extended germ band stage, RNA in situ) PMID:21422168; 5 more
- larp (La related protein): (embryonic stage 12, RNA in situ) PMID:10878606; (embryonic stage 12, RNA in situ); 8 more
- ldbr: (embryonic stage 11, RNA in situ); (embryonic stage 12, RNA in situ)
- LeuRS-m: (embryonic stage 11, RNA in situ); (embryonic stage 12, RNA in situ)
- levy: (embryonic stage 12, RNA in situ); (embryonic stage 11, RNA in situ)
- Lime: (embryonic stage 11, RNA in situ); (embryonic stage 12, RNA in situ)
- lin-28: (embryonic stage 11, RNA in situ); (embryonic stage 12, RNA in situ)
- Lint-O: (embryonic stage 11, RNA in situ); (embryonic stage 12, RNA in situ)
- Lipt1 (Lipoyltransferase 1): (embryonic stage 11, RNA in situ); (embryonic stage 12, RNA in situ)
- Lipt2: (embryonic stage 12, RNA in situ); (embryonic stage 11, RNA in situ)
- Lis-1: (embryonic stage 11, RNA in situ); (embryonic stage 12, RNA in situ)
- Lmpt: (embryonic stage 11, RNA in situ); (embryonic stage 12, RNA in situ)
- lok: (embryonic stage 12, RNA in situ); (embryonic stage 11, RNA in situ)
- Lon: (embryonic stage 12, RNA in situ); (embryonic stage 11, RNA in situ)
- loqs: (embryonic stage 12, RNA in situ); (embryonic stage 11, RNA in situ)
- Lpin (Lipin): (embryonic stage 12, RNA in situ); (embryonic stage 11, RNA in situ)
- lqfR: (embryonic stage 12, RNA in situ); (embryonic stage 11, RNA in situ)
- Lrpprc2: (embryonic stage 11, RNA in situ); (embryonic stage 12, RNA in situ)
- LysP: (embryonic stage 11, RNA in situ); (embryonic stage 12, RNA in situ)
- LysRS: (embryonic stage 11, RNA in situ); (embryonic stage 12, RNA in situ)
- mAcon1: (embryonic stage 11, RNA in situ); (embryonic stage 12, RNA in situ)
- Mad: (embryonic stage 12, RNA in situ); (embryonic stage 11, RNA in situ)
- Mad1: (embryonic stage 12, RNA in situ); (embryonic stage 11, RNA in situ)
- maf-S: (embryonic stage 11, RNA in situ); (embryonic stage 12, RNA in situ)
- mago: (embryonic stage 12, RNA in situ); (embryonic stage 11, RNA in situ)
- mam: (embryonic stage 7, immunohistochemistry) PMID:8725234; (embryonic stage 8, RNA in situ) PMID:1901287; 1 more
- Manf: (embryonic stage 12, RNA in situ); (embryonic stage 11, RNA in situ)
- Marf: (embryonic stage 11, RNA in situ) PMID:12128227
- mask: (embryonic stage 12, RNA in situ); (embryonic stage 11, RNA in situ)
- Mat89Ba: (embryonic stage 12, RNA in situ); (embryonic stage 11, RNA in situ)
- mav: (embryonic stage 9, RNA in situ) PMID:10906462; (embryonic stage 10, RNA in situ) PMID:10906462
- Max: (embryonic stage 12, RNA in situ); (embryonic stage, RNA in situ) PMID:8929412; 1 more
- mbc: (embryonic stage 12, RNA in situ); (embryonic stage 11, RNA in situ)
- Mccc2: (embryonic stage 11, RNA in situ); (embryonic stage 12, RNA in situ)
- Mcm5: (embryonic stage 11, RNA in situ); (embryonic stage 12, RNA in situ)
- MED17: (embryonic stage 12, RNA in situ); (embryonic stage 11, RNA in situ)
- MED6: (embryonic stage 11, RNA in situ); (embryonic stage 12, RNA in situ)
- mEFG1: (embryonic stage 12, RNA in situ); (embryonic stage 11, RNA in situ)
- mEFTs (mitochondrial translation elongation factor Ts): (embryonic stage 12, RNA in situ); (embryonic stage 11, RNA in situ)
- mEFTu2: (embryonic stage 12, RNA in situ); (embryonic stage 11, RNA in situ)
- Mes2: (embryonic stage 12, RNA in situ); (embryonic stage 11, RNA in situ)
- MESR3: (embryonic stage 12, RNA in situ); (embryonic stage 11, RNA in situ)
- MESR4: (embryonic stage 12, RNA in situ); (embryonic stage 11, RNA in situ)
- mew: (embryonic stage 11, RNA in situ); (embryonic stage 12, RNA in situ)
- mex1: (embryonic stage 14, RNA in situ) PMID:1985021; (embryonic stage 12, RNA in situ) PMID:1985021; 5 more
- MFS14: (embryonic stage 12, RNA in situ); (embryonic stage 11, RNA in situ)
- MFS3: (embryonic stage 11, RNA in situ); (embryonic stage 12, RNA in situ)
- mge: (embryonic stage 11, RNA in situ); (embryonic stage 12, RNA in situ)
- Mic26-27: (embryonic stage 11, RNA in situ); (embryonic stage 12, RNA in situ)
- Mical: (embryonic stage 14, RNA in situ) PMID:17350233; (embryonic stage 13, RNA in situ) PMID:17350233
- MICAL-like: (embryonic stage 12, RNA in situ); (embryonic stage 11, RNA in situ)
- MICU1: (embryonic stage 12, RNA in situ); (embryonic stage 11, RNA in situ)
- milt: (embryonic stage 11, RNA in situ); (embryonic stage 12, RNA in situ)
- miple2: (embryonic stage 11, RNA in situ); (embryonic stage 12, RNA in situ)
- mir-10: (embryonic stage 11, RNA in situ) PMID:16330759
- mir-12: (embryonic stage 9, RNA in situ) PMID:16330759; (embryonic stage 11, RNA in situ) PMID:16330759; 3 more
- mir-283: (embryonic stage 8, RNA in situ) PMID:16330759; (embryonic stage 9, RNA in situ) PMID:16330759; 3 more
- mir-304: (embryonic stage 9, RNA in situ) PMID:16330759; (embryonic stage 8, RNA in situ) PMID:16330759; 3 more
- mira: (embryonic stage 10, RNA in situ) PMID:9267025; (embryonic stage 16, RNA in situ) PMID:9267025; 26 more
- Miro: (embryonic stage 11, RNA in situ); (embryonic stage 12, RNA in situ)
- Mitofilin: (embryonic stage 12, RNA in situ); (embryonic stage 11, RNA in situ)
- Mkk4: (embryonic stage 11, RNA in situ); (embryonic stage 12, RNA in situ)
- Mlf: (embryonic stage 12, RNA in situ); (embryonic stage 11, RNA in situ)
- MME1: (embryonic stage 11, RNA in situ); (embryonic stage 12, RNA in situ)
- Mms19 (Mms19): (embryonic stage 12, RNA in situ); (embryonic stage 11, RNA in situ)
- mnd: (embryonic stage 12, RNA in situ); (embryonic stage 11, RNA in situ)
- Mo25: (embryonic stage 12, RNA in situ); (embryonic stage 11, RNA in situ)
- Mob4: (embryonic stage 12, RNA in situ); (embryonic stage 11, RNA in situ)
- Moca-cyp: (embryonic stage 11, RNA in situ); (embryonic stage 12, RNA in situ)
- mod(mdg4): (embryonic stage 11, RNA in situ); (embryonic stage 12, RNA in situ)
- moody (moody): (embryonic stage 11, RNA in situ); (embryonic stage 12, RNA in situ)
- mor: (embryonic stage 11, RNA in situ); (embryonic stage 12, RNA in situ)
- Mpcp2: (embryonic stage 11, RNA in situ); (embryonic stage 12, RNA in situ)
- mRpL1: (embryonic stage 11, RNA in situ); (embryonic stage 12, RNA in situ)
- mRpL12: (embryonic stage 12, RNA in situ); (embryonic stage 11, RNA in situ)
- mRpL14: (embryonic stage 12, RNA in situ); (embryonic stage 11, RNA in situ)
- mRpL19: (embryonic stage 12, RNA in situ); (embryonic stage 11, RNA in situ)
- mRpL2: (embryonic stage 11, RNA in situ); (embryonic stage 12, RNA in situ)
- mRpL22: (embryonic stage 12, RNA in situ); (embryonic stage 11, RNA in situ)
- mRpL23 (mitochondrial ribosomal protein L23): (embryonic stage 11, RNA in situ); (embryonic stage 12, RNA in situ)
- mRpL24: (embryonic stage 12, RNA in situ); (embryonic stage 11, RNA in situ)
- mRpL27 (mitochondrial ribosomal protein L27): (embryonic stage 11, RNA in situ); (embryonic stage 12, RNA in situ)
- mRpL37: (embryonic stage 11, RNA in situ); (embryonic stage 12, RNA in situ)
- mRpL39: (embryonic stage 11, RNA in situ); (embryonic stage 12, RNA in situ)
- mRpL40 (mitochondrial ribosomal protein L40): (embryonic stage 12, RNA in situ); (embryonic stage 11, RNA in situ)
- mRpL43: (embryonic stage 12, RNA in situ); (embryonic stage 11, RNA in situ)
- mRpL44: (embryonic stage 11, RNA in situ); (embryonic stage 12, RNA in situ)
- mRpL45: (embryonic stage 11, RNA in situ); (embryonic stage 12, RNA in situ)
- mRpL46: (embryonic stage 12, RNA in situ); (embryonic stage 11, RNA in situ)
- mRpL48: (embryonic stage 12, RNA in situ); (embryonic stage 11, RNA in situ)
- mRpL51: (embryonic stage 11, RNA in situ); (embryonic stage 12, RNA in situ)
- mRpL9: (embryonic stage 11, RNA in situ); (embryonic stage 12, RNA in situ)
- mRpS10 (mitochondrial ribosomal protein S10): (embryonic stage 11, RNA in situ); (embryonic stage 12, RNA in situ)
- mRpS14 (mitochondrial ribosomal protein S14): (embryonic stage 12, RNA in situ); (embryonic stage 11, RNA in situ)
- mRpS17: (embryonic stage 12, RNA in situ); (embryonic stage 11, RNA in situ)
- mRpS18A: (embryonic stage 12, RNA in situ); (embryonic stage 11, RNA in situ)
- mRpS26: (embryonic stage 12, RNA in situ); (embryonic stage 11, RNA in situ)
- mRpS28: (embryonic stage 12, RNA in situ); (embryonic stage 11, RNA in situ)
- mRpS29: (embryonic stage 12, RNA in situ); (embryonic stage 11, RNA in situ)
- mRpS30: (embryonic stage 11, RNA in situ); (embryonic stage 12, RNA in situ)
- mRpS31: (embryonic stage 12, RNA in situ); (embryonic stage 11, RNA in situ)
- mRpS5: (embryonic stage 11, RNA in situ); (embryonic stage 12, RNA in situ)
- mRpS6 (mitochondrial ribosomal protein S6): (embryonic stage 12, RNA in situ); (embryonic stage 11, RNA in situ)
- mRpS7: (embryonic stage 11, RNA in situ); (embryonic stage 12, RNA in situ)
- MSBP: (embryonic stage 12, RNA in situ); (embryonic stage 11, RNA in situ)
- msk: (embryonic stage 11, RNA in situ); (embryonic stage 12, RNA in situ)
- msl-1 (male-specific lethal 1): (embryonic stage 12, RNA in situ); (embryonic stage 11, RNA in situ)
- MsrA: (embryonic stage 11, RNA in situ); (embryonic stage 12, RNA in situ)
- Mtch: (embryonic stage 11, RNA in situ); (embryonic stage 12, RNA in situ)
- mtd: (embryonic stage 12, RNA in situ); (embryonic stage 11, RNA in situ)
- MTF-1: (embryonic stage 11, RNA in situ); (embryonic stage 12, RNA in situ)
- Mtl: (embryonic stage 11, RNA in situ); (embryonic stage 12, RNA in situ)
- MTPAP: (embryonic stage 11, RNA in situ); (embryonic stage 12, RNA in situ)
- mtSSB: (embryonic stage, RNA in situ) PMID:10788480; (embryonic stage 12, RNA in situ) PMID:10788480
- Mulk: (embryonic stage 11, RNA in situ); (embryonic stage 12, RNA in situ)
- mura: (embryonic stage 11, RNA in situ); (embryonic stage 12, RNA in situ)
- Muted: (embryonic stage 12, RNA in situ); (embryonic stage 11, RNA in situ)
- Mvk (Mevalonate kinase): (embryonic stage 12, RNA in situ); (embryonic stage 11, RNA in situ)
- Myc: (embryonic stage 12, RNA in situ); (extended germ band stage, RNA in situ) PMID:8929412; 1 more
- Myd88: (embryonic stage 12, RNA in situ); (embryonic stage 11, RNA in situ)
- Myo31DF: (embryonic stage 12, RNA in situ); (embryonic stage 11, RNA in situ)
- Naa20A: (embryonic stage 12, RNA in situ); (embryonic stage 11, RNA in situ)
- Naa35: (embryonic stage 12, RNA in situ); (embryonic stage 11, RNA in situ)
- Nacalpha: (embryonic stage 12, RNA in situ); (embryonic stage 11, RNA in situ)
- Nadk2: (embryonic stage 12, RNA in situ); (embryonic stage 11, RNA in situ)
- Nap1: (embryonic stage 12, RNA in situ); (embryonic stage 11, RNA in situ)
- NaPi-T: (embryonic stage 11, RNA in situ); (embryonic stage 12, RNA in situ)
- Naprt: (embryonic stage 12, RNA in situ); (embryonic stage 11, RNA in situ)
- nclb: (embryonic stage 12, RNA in situ); (embryonic stage 11, RNA in situ)
- ND-13B: (embryonic stage 11, RNA in situ); (embryonic stage 12, RNA in situ)
- ND-15: (embryonic stage 12, RNA in situ); (embryonic stage 11, RNA in situ)
- ND-18: (embryonic stage 11, RNA in situ); (embryonic stage 12, RNA in situ)
- ND-19: (embryonic stage 11, RNA in situ); (embryonic stage 12, RNA in situ)
- ND-20: (embryonic stage 12, RNA in situ); (embryonic stage 11, RNA in situ)
- ND-23: (embryonic stage 11, RNA in situ); (embryonic stage 12, RNA in situ)
- ND-24: (embryonic stage 11, RNA in situ); (embryonic stage 12, RNA in situ)
- ND-30: (embryonic stage 11, RNA in situ); (embryonic stage 12, RNA in situ)
- ND-39: (embryonic stage 11, RNA in situ); (embryonic stage 12, RNA in situ)
- ND-42: (embryonic stage 12, RNA in situ); (embryonic stage 11, RNA in situ)
- ND-51: (embryonic stage 11, RNA in situ); (embryonic stage 12, RNA in situ)
- ND-75: (embryonic stage 12, RNA in situ); (embryonic stage 11, RNA in situ)
- ND-ASHI: (embryonic stage 11, RNA in situ); (embryonic stage 12, RNA in situ)
- ND-B14: (embryonic stage 11, RNA in situ); (embryonic stage 12, RNA in situ)
- ND-B14.5B: (embryonic stage 12, RNA in situ); (embryonic stage 11, RNA in situ)
- ND-B17: (embryonic stage 12, RNA in situ); (embryonic stage 11, RNA in situ)
- ND-B22: (embryonic stage 12, RNA in situ); (embryonic stage 11, RNA in situ)
- ND-PDSW: (embryonic stage 12, RNA in situ); (embryonic stage 11, RNA in situ)
- ND-SGDH: (embryonic stage 12, RNA in situ); (embryonic stage 11, RNA in situ)
- Ndg (Nidogen): (embryonic stage 14, RNA in situ) PMID:30567930
- Neb-cGP: (embryonic stage 11, RNA in situ); (embryonic stage 12, RNA in situ)
- nero: (embryonic stage 11, RNA in situ); (embryonic stage 12, RNA in situ)
- Nhe2: (embryonic stage 11, RNA in situ); (embryonic stage 12, RNA in situ)
- NHP2: (embryonic stage 11, RNA in situ); (embryonic stage 12, RNA in situ)
- NK7.1: (embryonic stage 11, RNA in situ); (embryonic stage 12, RNA in situ)
- NKAIN: (embryonic stage 11, RNA in situ); (embryonic stage 12, RNA in situ)
- NKCC: (embryonic stage 12, RNA in situ) PMID:19828839; (embryonic stage 11, RNA in situ) PMID:19828839; 4 more
- Nle: (embryonic stage 12, RNA in situ); (embryonic stage 11, RNA in situ)
- nmd: (embryonic stage 11, RNA in situ); (embryonic stage 12, RNA in situ)
- Nmd3: (embryonic stage 12, RNA in situ); (embryonic stage 11, RNA in situ)
- Noa36: (embryonic stage 12, RNA in situ); (embryonic stage 11, RNA in situ)
- noc: (embryonic stage 12, RNA in situ); (embryonic stage 11, RNA in situ)
- Noc1: (embryonic stage 12, RNA in situ); (embryonic stage 11, RNA in situ)
- Noc2: (embryonic stage 12, RNA in situ); (embryonic stage 11, RNA in situ)
- Noc3 (Nucleolar complex protein 3): (embryonic stage 11, RNA in situ); (embryonic stage 12, RNA in situ)
- Non3: (embryonic stage 12, RNA in situ); (embryonic stage 11, RNA in situ)
- Nop10: (embryonic stage 12, RNA in situ); (embryonic stage 11, RNA in situ)
- nop5 (nop5): (embryonic stage 12, RNA in situ); (embryonic stage 11, RNA in situ)
- Nopp140: (embryonic stage 12, RNA in situ); (embryonic stage 11, RNA in situ)
- Not1: (embryonic stage 12, RNA in situ); (embryonic stage 11, RNA in situ)
- Nplp2: (embryonic stage 11, RNA in situ); (embryonic stage 12, RNA in situ)
- Ns2: (embryonic stage 11, RNA in situ); (embryonic stage 12, RNA in situ)
- Ns3: (embryonic stage 12, RNA in situ); (embryonic stage 11, RNA in situ)
- Nsf2: (embryonic stage 9, RNA in situ) PMID:7624376; (embryonic stage 10, RNA in situ) PMID:7624376; 1 more
- nst: (embryonic stage 12, RNA in situ); (embryonic stage 11, RNA in situ)
- Nsun5 (Nop2/Sun-like domain containing protein 5): (embryonic stage 11, RNA in situ); (embryonic stage 12, RNA in situ)
- nub: (embryonic stage 12, RNA in situ); (embryonic stage 11, RNA in situ)
- nudC: (embryonic stage 11, RNA in situ); (embryonic stage 12, RNA in situ)
- Nup107: (embryonic stage 11, RNA in situ); (embryonic stage 12, RNA in situ)
- Nup50: (embryonic stage 11, RNA in situ); (embryonic stage 12, RNA in situ)
- Nup54: (embryonic stage 12, RNA in situ); (embryonic stage 11, RNA in situ)
- Nup62: (embryonic stage 11, RNA in situ); (embryonic stage 12, RNA in situ)
- Nup93-2: (embryonic stage 12, RNA in situ); (embryonic stage 11, RNA in situ)
- Nxt1: (embryonic stage 12, RNA in situ); (embryonic stage 11, RNA in situ)
- Oda: (embryonic stage 10, RNA in situ) PMID:8878684; (early extended germ band stage, RNA in situ) PMID:8878684; 4 more
- Ogdh: (embryonic stage 11, RNA in situ); (embryonic stage 12, RNA in situ)
- Opbp: (embryonic stage 11, RNA in situ); (embryonic stage 12, RNA in situ)
- Orc1: (embryonic stage 13, RNA in situ) PMID:10228158
- Orc5: (embryonic stage 12, RNA in situ); (embryonic stage 11, RNA in situ)
- Orp8: (embryonic stage 11, RNA in situ); (embryonic stage 12, RNA in situ)
- Osbp: (embryonic stage 11, RNA in situ); (embryonic stage 12, RNA in situ)
- Ost48: (embryonic stage 12, RNA in situ); (embryonic stage 11, RNA in situ)
- otk: (embryonic stage 11, immunohistochemistry) PMID:1371458
- p115: (embryonic stage 11, RNA in situ); (embryonic stage 12, RNA in situ)
- P32: (embryonic stage 12, RNA in situ); (embryonic stage 11, RNA in situ)
- p38b: (embryonic stage 11, RNA in situ); (embryonic stage 12, RNA in situ)
- p47: (embryonic stage 12, RNA in situ); (embryonic stage 11, RNA in situ)
- p53 (p53): (embryonic stage 10, RNA in situ) PMID:10778859
- P58IPK: (embryonic stage 11, RNA in situ); (embryonic stage 12, RNA in situ)
- Paics: (embryonic stage 11, RNA in situ); (embryonic stage 12, RNA in situ)
- papi: (embryonic stage 11, RNA in situ); (embryonic stage 12, RNA in situ)
- path: (embryonic stage 11, RNA in situ); (embryonic stage 12, RNA in situ)
- Pbgs: (embryonic stage 12, RNA in situ); (embryonic stage 11, RNA in situ)
- Pc: (embryonic stage 11, RNA in situ); (embryonic stage 12, RNA in situ)
- Pcl: (embryonic stage 12, RNA in situ); (embryonic stage 11, RNA in situ)
- PCNA: (embryonic stage 11, RNA in situ); (embryonic stage 12, RNA in situ)
- Pcyt1: (embryonic stage 12, RNA in situ); (embryonic stage 11, RNA in situ)
- PDCD-5: (embryonic stage 11, RNA in situ); (embryonic stage 12, RNA in situ)
- Pdcd4: (embryonic stage 11, RNA in situ); (embryonic stage 12, RNA in situ)
- Pde11: (embryonic stage 11, RNA in situ); (embryonic stage 12, RNA in situ)
- pdgy: (embryonic stage 11, RNA in situ); (embryonic stage 12, RNA in situ)
- Pdhb: (embryonic stage 12, RNA in situ); (embryonic stage 11, RNA in situ)
- pdm2: (embryonic stage 12, RNA in situ); (embryonic stage 11, RNA in situ)
- Pdp: (embryonic stage 12, RNA in situ); (embryonic stage 11, RNA in situ)
- Pdp1: (embryonic stage 12, RNA in situ); (embryonic stage 11, immunohistochemistry) PMID:10926776; 3 more
- peb: (embryonic stage 12, RNA in situ); (embryonic stage 11, RNA in situ); 1 more
- Pef (Peflin): (embryonic stage 11, RNA in situ); (embryonic stage 12, RNA in situ)
- peng: (embryonic stage 11, RNA in situ); (embryonic stage 12, RNA in situ)
- Pepck2: (embryonic stage 12, RNA in situ); (embryonic stage 11, RNA in situ)
- Pex1: (embryonic stage 12, RNA in situ); (embryonic stage 11, RNA in situ)
- Pex19: (embryonic stage 12, RNA in situ) PMID:32191843; (embryonic stage 9, RNA in situ) PMID:32191843; 2 more
- Pfas: (embryonic stage 11, RNA in situ); (embryonic stage 12, RNA in situ)
- Pfdn1: (embryonic stage 12, RNA in situ); (embryonic stage 11, RNA in situ)
- Pfdn5: (embryonic stage 11, RNA in situ); (embryonic stage 12, RNA in situ)
- Pfrx: (embryonic stage 11, RNA in situ); (embryonic stage 12, RNA in situ)
- Pgant1: (embryonic stage 10, RNA in situ) PMID:16251381; (embryonic stage 11, RNA in situ) PMID:16251381; 1 more
- Pgant3: (embryonic stage 11, RNA in situ) PMID:16251381; (embryonic stage 9, RNA in situ) PMID:16251381; 1 more
- Pgant35A: (embryonic stage 11, RNA in situ) PMID:16251381; (embryonic stage 9, RNA in situ) PMID:16251381; 1 more
- Pgant4: (embryonic stage 10, RNA in situ) PMID:16251381; (embryonic stage 11, RNA in situ) PMID:16251381; 1 more
- Pgant5: (embryonic stage 11, RNA in situ) PMID:16251381; (embryonic stage 10, RNA in situ) PMID:16251381; 1 more
- Pgant7: (embryonic stage 11, RNA in situ) PMID:16251381; (embryonic stage 10, RNA in situ) PMID:16251381; 1 more
- Pgant8: (embryonic stage 11, RNA in situ) PMID:16251381; (embryonic stage 10, RNA in situ) PMID:16251381; 1 more
- PGS1 (Phosphatidylglycerophosphate synthase 1): (embryonic stage 12, RNA in situ); (embryonic stage 11, RNA in situ)
- Phb1 (Prohibitin 1): (embryonic stage 11, RNA in situ); (embryonic stage 12, RNA in situ)
- Phb2: (embryonic stage 12, RNA in situ); (embryonic stage 11, RNA in situ)
- PhKgamma (Phosphorylase kinase gamma): (embryonic stage 11, RNA in situ); (embryonic stage 12, RNA in situ)
- phr6-4: (embryonic stage 12, RNA in situ); (embryonic stage 11, RNA in situ)
- phu: (embryonic stage 12, RNA in situ); (embryonic stage 11, RNA in situ)
- Pi3K21B: (embryonic stage 11, RNA in situ); (embryonic stage 12, RNA in situ)
- Pi3K68D: (embryonic stage 11, RNA in situ); (embryonic stage 12, RNA in situ)
- PIG-S: (embryonic stage 11, RNA in situ); (embryonic stage 12, RNA in situ)
- pins (partner of inscuteable): (embryonic stage 12, RNA in situ); (embryonic stage 11, RNA in situ)
- pit: (dorsal closure stage, RNA in situ) PMID:9716523; (embryonic stage 15, RNA in situ) PMID:9716523; 8 more
